KLF4 (KLF transcription factor 4) (part 3 of 6)
Homo sapiens, UniBind robust binding sites

Method: ChIP-seq peaks with a well-placed motif match, within 1000 bases of a transcription start site; from most of the collection's experiments

Genes with a site, most supported first, continued:
ZNF765, ZNF761, TPM3P9, SEPTIN7P8, PRKCG, AC010327.8, SYT5, KMT5C, AC020922.4, ZNF865, ZNF784, ZNF787, ZSCAN5A, ZSCAN5A-AS1, ZNF667-AS1, ZNF667, ZNF71, ZIM2-AS1, PEG3, ZNF543, ZNF416, ZNF134, ZNF418, ZNF256, ZNF135,
ZNF544, ENSG00000283515, ZNF8-ERVK3-1, ZNF8-DT, ZNF8, ZSCAN22, ZNF497, ENSG00000252211, ENSG00000268230, ENSG00000269054, ZNF837, ZNF584, ENSG00000232098, MZF1, SH3YL1, ACP1, TMEM18, TMEM18-DT, LOC112268411, ENSG00000236008, ID2-AS1, MBOAT2, ENSG00000290023, TAF1B, KLF11,
SLC66A3, ROCK2, LPIN1, TRIB2, AC009486.2, AC130710.1, RAD51AP2, SMC6, GEN1, RDH14, LINC01376, MIR4757, MATN3, ENSG00000223734, SDC1, RHOB, ENSG00000290108, RPS13P4, UBXN2A, WDCP, FKBP1B, DNAJC27, DNAJC27-AS1, ENSG00000289567, ASXL2,
KIF3C, HADHA, HADHB, CAD, IFT172, FOSL2, CLIP4, GALNT14, EHD3, TTC27, ENSG00000119812, ATL2, SRSF7, COX7A2L, ZFP36L2, LINC01126, PPM1B, ENSG00000273106, ENSG00000285542, PREPL, CAMKMT, TTC7A, MCFD2, BCYRN1, FBXO11,
LOC100506235, NRXN1, NRXN1-DT, CIMIP6, SPTBN1, PRORSD1P, CCDC88A, PAPOLG, REL, REL-DT, ENSG00000212978, DEMA1, COMMD1, ENSG00000289943, ENSG00000260101, LINC02245, CEP68, SPRED2, LINC01829, PNO1, DNAAF10, PPP3R1, PPP3R1-AS1, AAK1, ANXA4,
SNRNP27, PCBP1, TIMCC, AC022201.2, TGFA, ADD2, TEX261, LOC105374796, ENSG00000258881, MCEE, MPHOSPH10, DYSF, DUSP11, DGUOK, MOGS, AC005041.5, LOXL3, SEMA4F, HK2-DT, CTNNA2, TGOLN2, ENSG00000290110, RETSAT, ELMOD3, VAMP8,
POLR1A, PTCD3, KDM3A, RNF103, RNU2-63P, LOC105374852, RPIA, EIF2AK3, ANKRD36BP2, ZNF892, ENSG00000289370, KCNIP3, ADRA2B, CNNM4, COX5B, INPP4A, TXNDC9, RPL31, AC016738.1, SLC9A2, MRPS9, MRPS9-AS2, UXS1, GCC2-AS1, CCDC138,
AC108463.2, ANAPC1, TMEM87B, AC093675.1, TTL, POLR1B, IL1RN, PAX8-AS1, PAX8, SLC35F5, INSIG2, TSN, GYPC, UGGT1, ENSG00000289982, SMIM39, PLEKHB2, LINC03124, AC103564.1, GPR39, R3HDM1, ZRANB3, SPOPL, ENSG00000228043, AC018678.1,
AC105402.4, LYPD6B, MMADHC, MMADHC-DT, PRPF40A, ACVR1, PLA2R1, LINC02478, RBMS1, COBLL1, GALNT3, TTC21B, UBR3, TLK1, CYBRD1, ITGA6, AC078883.2, PDK1, ENSG00000225205, GPR155, ENSG00000226853, ATF2, MIR933, AC096649.1, MTX2,
NFE2L2, AC019080.5, PDE11A, PRKRA, PJVK, ENSG00000234663, ITGA4, NUP35, FSIP2, ENSG00000226747, ZSWIM2, GULP1, COL5A2, WDR75, ENSG00000288866, PMS1, ORMDL1, AKAP19, NAB1, AC006460.2, STAT1, ENSG00000288900, SLC39A10, CCDC150, ENSG00000282836,
COQ10B, SATB2, C2orf69, LOC101927687, TYW5, MAIP1, SGO2, AOX1, CLK1, TMEM237, AC007279.2, ENSG00000289026, SUMO1, ENSG00000289490, NBEAL1, KLF7, MIR7845, METTL21A, CCNYL1, FZD5, IDH1-AS1, PIKFYVE, ENSG00000289113, RPE, ACADL,
SPAG16, ENSG00000196096, ABCA12, AC021016.3, CYP27A1, CFAP65, ENSG00000290093, DNAJB2, MIR153-1, AC114803.1, DNPEP, DNPEP-AS1, GMPPA, AC053503.5, SLC4A3, TMEM256P2, WDFY1, ENSG00000286239, COL4A4, COL4A3, AGFG1, MIR5703, TRIP12, CAB39, COPS7B,
EIF4E2, TIGD1, MIR5001, UGT1A6, PER2, ENSG00000283635, ASB1, ANKMY1, DUSP28, LOC105373973, DTYMK, TRIB3, RBCK1, FAM110A, SDCBP2, SDCBP2-AS1, PTPRA, ENSG00000274949, MAVS, SMOX, FERMT1, TMX4, ENSG00000229766, PLCB4, ANKEF1,
AL050403.2, ESF1, NDUFAF5, SNX5, MGME1, SLC24A3-AS1, CFAP61, CRNKL1, XRN2, AL117332.1, LINC00261, NXT1, GZF1, NAPB, CST3, ENTPD6, ABHD12, NANP, ZNF337-AS1, PDRG1, ENSG00000226239, HCK, KIF3B, ENSG00000287850, SNTA1,
CBFA2T2, E2F1, RALY, RALY-AS1, TP53INP2, EDEM2, PROCR, ENSG00000279253, CPNE1, RBM12, RBM39, ENSG00000289872, DLGAP4, RAB5IF, MROH8, RPN2, AL034422.1, ARHGAP40, ACTR5, SACK1D, DHX35, ENSG00000261431, AL023803.3, MAFB, TOP1,
PLCG1, PLCG1-AS1, IFT52, Z98752.4, HNF4A-AS1, TTPAL, STK4-DT, DBNDD2, UBE2C, TNNC2, SNX21, ACOT8, ZSWIM3, PLTP, ELMO2, KCNB1, B4GALT5, SNAI1, CEBPB, PTPN1, ENSG00000235415, ENSG00000236352, MIR4756, MIMS2, RTF2,
APCDD1L, APCDD1L-DT, ENSG00000225806, PPP1R3D, FAM217B, LSM14B, ENSG00000289236, SLCO4A1, AL357033.3, MRGBP, OGFR, OGFR-AS1, TCFL5, DIDO1, GID8, YTHDF1, NKAIN4, PPDPF, FNDC11, HELZ2, ARFRP1, ZGPAT, TPD52L2, ENSG00000290226, DNAJC5,
OPRL1, RBM11, ENSG00000288555, MIR99AHG, MRPL39, APP, AP001596.1, LTN1, USP16, AF129075.2, CCT8, TIAM1, SOD1, ENSG00000234509, IFNAR1, ENSG00000289238, GART, SON, KCNE1, RCAN1, ENSG00000288711, LINC01426, CBR1, ENSG00000289001, CBR3,
MORC3, AP000692.2, CLDN14-AS1, ENSG00000289221, AP001432.1, BRWD1, ENSG00000255568, GET1-SH3BGR, MIR6508, MX1, ABCG1, SLC37A1, PKNOX1, PDXK, AP001053.1, CSTB, RRP1, AATBC, CFAP410, AP001062.2, POFUT2, ENSG00000223768, PCBP3, ENSG00000289511, HDHD5,
HDHD5-AS1, ADA2, ATP6V1E1, MIR648, MICAL3, PEX26, AC016027.1, ENSG00000288683, ESS2, GSC2, ENSG00000281548, COMT, TRMT2A, RANBP1, LINC00896, RTN4R, UBE2L3, YDJC, MAPK1, TOP3B, RSPH14, RAB36, GUSBP11, ENSG00000290440, AP000355.1,
GUCD1, TPST2, MIAT, ENSG00000226912, PITPNB, TTC28-AS1, ENSG00000277460, AC003681.1, LIF, LIF-AS2, SF3A1, CCDC157, DUSP18, MORC2, TUG1, SELENOM, LIMK2, PISD, LINC01399, TOM1, AL008635.1, HMOX1, RBFOX2, FOXRED2, MPST,
TST, PDXP, LGALS1, GCAT, MAFF, GTPBP1, SUN2, LOC124905119, RPL3, ATF4, ENTHD1, TNRC6B, SGSM3, EP300, MIR1281, POLR3H, PMM1, SNU13, C22orf46P, SREBF2, NAGA, Z99716.2, LOC101927344, SERHL, POLDIP3,
Z93241.1, RNU12, TTLL1, TSPO, MIR1249, FBLN1, TBC1D22A, TRCR1, ZBED4, BX539320.1, PIM3, SBF1, NCAPH2, LMF2, SCO2, TYMP, SYCE3, ARSA, ENSG00000289244, SETMAR, ITPR1, ITPR1-DT, LOC124906209, MTMR14, BRK1,
TATDN2, ENSG00000289763, ENSG00000272410, ATG7, ENSG00000223398, HDAC11, HDAC11-AS1, SLC6A6, NR2C2, FGD5-AS1, KAT2B, SGO1, ENSG00000231304, ZNF385D, NR1D2, NKIRAS1, THRB, ENSG00000228791, CMC1, AZI2, ZCWPW2, ENSG00000283563, CMTM6, CTDSPL, ENSG00000290076,
PLCD1, MYD88, OXSR1, XYLB, AC092053.2, SLC25A38, AC104850.2, RPSA, ENSG00000223797, RPL14, ULK4, VIPR1, ENSG00000232354, NKTR, ZBTB47, ANO10, ABHD5, TCAIM, AC104187.1, KIAA1143, KIF15, ZDHHC3, CDCP1, LARS2, LIMD1,
FYCO1, ENSG00000288717, ALS2CL, CCDC12, NBEAL2, ENSG00000236409, KIF9, SCAP, ELP6, CSPG5, SMARCC1, MAP4, ZNF589, CCDC51, TMA7, DALRD3, NDUFAF3, MIR191, IMPDH2, AC137630.3, QRICH1, ENSG00000290315, KLHDC8B, USP4, RHOA,
TCTA, ENSG00000290318, GMPPB, IP6K1, INKA1, MST1R, AC105935.1, RBM6, LINC03143, HYAL2, ENSG00000235058, ZMYND10, LOC101928965, PCBP4, ENSG00000285685, DUSP7, PHF7, BAP1, GLT8D1, SPCS1, TKT, CACNA2D3, ESRG, CCDC66, TASOR,
ARHGEF3, RPP14, HTD2, CFAP20DC, ENSG00000243295, ADAMTS9-AS2, LRIG1, ARL13B, PROS1, ARL6, RIOX2, AC026100.1, ST3GAL6, ENSG00000239445, TBC1D23, AC129803.1, NIT2, PCNP, NFKBIZ, CBLB, ENSG00000288848, ENSG00000242759, DUBR, CD47, LOC105374042,
RMP64, NEPRO-AS1, NAA50, GRAMD1C, ZBTB20, AC026341.1, ENSG00000288896, B4GALT4, TMEM39A, TIMMDC1, ENSG00000272662, ADPRH, COX17, LRRC58, BTNL12P, PARP9, DTX3L, SEC22A, MYLK, ENSG00000280042, ITGB5, ZNF148, ENSG00000289324, OSBPL11, LOC105374088,
TPRA1, SEC61A1, RAB7A, ENSG00000239503, ACAD9, ACAD9-DT, JMJD4P1, HMCES, AC137695.3, EFCAB12, TMCC1, PIK3R4, ASTE1, NEK11, NPHP3, NPHP3-AS1, NPHP3-ACAD11, CDV3, ANAPC13, CEP63, ENSG00000288700, PPP2R3A, NCK1, NCK1-DT, ESYT3,
MRPS22, COPB2, COPB2-DT, ZBTB38, RASA2, ATP1B3, DIPK2A, PLOD2, PLSCR2, GYG1, HLTF, HLTF-AS1, WWTR1, WWTR1-AS1, COMMD2, RNF13, SIAH2, ENSG00000289005, P2RY1, ENSG00000289885, AC117394.2, RAP2B, PLCH1, SSR3, ENSG00000240875,
CCNL1, MLF1, MLF1-DT, IL12A, B3GALNT1, SERPINI1, GOLIM4, AC069243.1, ENSG00000206120, PRKCI, EIF5A2, AC061708.1, TNIK, ENSG00000279673, PLD1, FNDC3B, TNFSF10, ECT2, PIK3CA, PIK3CA-DT, MFN1, ENSG00000238837, MCCC1, B3GNT5, YEATS2,
ABCC5, PSMD2, CLCN2, MAGEF1, LOC107986163, VPS8, C3orf70, IGF2BP2, TRA2B, NMRAL2P, FETUB, EIF4A2, AC112907.3, CCDC50, UTS2B, MB21D2, OPA1, EEF1A1P23, LINC02048, ENSG00000214145, LOC124909475, XXYLT1, TNK2, TM4SF19, ENSG00000273331,
NAA50P2, AC092933.2, DLG1, DLG1-AS1, DRC9, RPL35A, ZNF718, PIGG, SLC49A3, FGFRL1, ENSG00000215367, SPON2, CTBP1, AC147067.1, SLBP, TACC3, TMEM129, NELFA, FAM193A, SH3BP2, HTT, DOK7, NSG1, S100P, ENSG00000279859,
ENSG00000287331, AC097382.3, TADA2B, GRPEL1, AFAP1, SH3TC1, ACOX3, WDR1, FGFBP1, LAP3, LINC02473, RBPJ, TBC1D19, ARAP2-AS1, RELL1, FAM114A1, MIR574, WDR19, ENSG00000249207, UBE2K, N4BP2, ENSG00000205794, APBB2, UCHL1-DT, NFXL1,
TEC, CWH43, DCUN1D4, SNORA26, EXOC1, CEP135, PAICS, PPAT, ARL9, GRSF1, CCNI, ENSG00000289496, ANTXR2, PRDM8, PRKG2, ENSG00000284516, ENOPH1, MIR575, COPS4, HPSE, ABRAXAS1, CDS1, KLHL8, NUDT9, PPM1K,
PPM1K-DT, PYURF, PIGY, PIGY-DT, HERC3, PDLIM5, STPG2, RAP1GDS1, ENSG00000214559, ENSG00000289532, METAP1, DAPP1, LAMTOR3, H2AZ1, ENSG00000245322, ENSG00000246560, CISD2, CENPE, PAPSS1, SGMS2, MIR302C, MIR302D, MIR367, MIR302A, MIR302CHG,
MIR302B, AC106864.1, CAMK2D, SEC24D, PDE5A, ANXA5, BLTP1, BBS12, ENSG00000224786, AFG2A, NUDT6, PGRMC2, AC108052.1, AC096763.1, PABPC4L, SLC7A11, NDUFC1, NAA15, SCOC, ENSG00000196951, ELMOD2, NOAZFP, INPP4B, USP38, USP38-DT,
GAB1, ENSG00000151611, TMEM184C, ENSG00000251298, AC097375.4, ARFIP1, TIGD4, FHDC1, ENSG00000287642, TRIM2, TMEM131L, RXFP1, PSME2P3, FSTL5, CBR4, ENSG00000251445, ENSG00000198948, AADAT, SAP30, FBXO8, CEP44, AGA, CDKN2AIP, IRF2, IRF2-DT,
AC099343.4, ENSG00000271538, ACSL1, SNX25, CYP4V2, FLJ38576, AC122719.3, ENSG00000188002, SDHAP3, MED10, ENSG00000287031, CFAP90, LINC02226, MIR4458HG, AC091965.1, ENSG00000279635, MARCHF6, MARCHF6-DT, ENSG00000250106, BASP1, BASP1-AS1, PDZD2, TARS1, ENSG00000249572, AMACR,
ENSG00000289791, CPLANE1, CPLANE1-AS1, NUP155, ENSG00000249740, TTC33, TMEM267, AC114956.3, NDUFS4, CCNO, SLC38A9, IL6ST, IL6ST-DT, AC008937.1, GPBP1, ENSG00000289152, PLK2, KIF2A, ENSG00000288643, NLN, SGTB, ERBIN, ENSG00000269961, ENSG00000229666, PIK3R1,
MRPS27, HEXB, FAM169A, ENSG00000271714, ANKRD31, TBCA, AC108482.2, SERINC5, ENSG00000288741, RPS23, RASA1, ENSG00000289462, LYSMD3, NR2F1-AS1, NR2F1, MIR2277, ENSG00000287180, ARSK, SKIC3, RGMB, GIN1, PPIP5K2, MAN2A1, SLC25A46, WDR36,
AC008572.1, NREP, TMED7, TMED7-TICAM2, ATG12, AP3S1, COMMD10, DMXL1, ENSG00000249494, TNFAIP8, SRFBP1, SNX24, ALDH7A1, C5orf63, ENSG00000279446, CDC42SE2, FNIP1, ENSG00000273217, ENSG00000279584, SLC22A4, SLC22A5, MIR3936HG, GDF9, UQCRQ, HSPA4,
AC113410.4, TCF7, CDKL3, UBE2B, ENSG00000273345, SEC24A, SAR1B, C5orf24, TXNDC15, MACROH2A1, AC026691.1, FAM13B, ENSG00000246323, ENSG00000120709, CDC25C, CTNNA1, CTNNA1-AS1, SPATA24, RNU5B-4P, UBE2D2, ENSG00000254363, EIF4EBP3, TMCO6, WDR55, HARS2,
HARS1, VTRNA1-2, DIAPH1-AS1, NDFIP1, YIPF5, KCTD16, SH3RF2, GRXCR2, ADRB2, SH3TC2, MIR584, SH3TC2-DT, AFAP1L1, GRPEL2, ENSG00000285736, PCYOX1L, ENSG00000253618, CSNK1A1, SLC26A2, TCOF1, GM2A, G3BP1, ATOX1, LOC100652758, GALNT10,
MIR378H, THG1L, LSM11, PWWP2A, C1QTNF2, HMMR, NUDCD2, KCNIP1, KCNIP1-AS1, STK10, LOC105377727, ENSG00000289170, ENSG00000288737, KIAA1191, NOP16, HIGD2A, FAF2, CDHR2, TSPAN17, MXD3, DDX41, NHP2, ENSG00000289726, CLK4, RUFY1,
CANX, CNOT6, MGAT1, ENSG00000280161, TRIM7, AC008443.4, TRIM41, ENSG00000287265, LINC02521, LINC01600, NQO2, NQO2-AS1, RIPK1, ENSG00000272277, BPHL, ENSG00000288840, FARS2, LYRM4, AL031123.2, RREB1, RIOK1, CAGE1, SNRNP48, PAK1IP1, C6orf52,
TMEM14B, TMEM14B-DT, ENSG00000272162, SYCP2L, GFOD1, NOL7, ENSG00000261071, MCUR1, ENSG00000234261, KDM1B, MBOAT1, ENSG00000227803, LOC105374971, MRS2, C6orf62, LINC02828, ENSG00000288851, CARMIL1, TRIM38, LINC02980, HFE, H4C3, H2BC5, H1-4, ENSG00000289117,
ENSG00000291338, H2BC6, ENSG00000283064, H3C7, HMGN4, H4C13, ENSG00000226314, PGBD1, ZKSCAN3, ZSCAN23, MRPS18B, PPP1R10, B3GALT4, BAK1, ITPR3, LEMD2, HMGA1, ILRUN, CLPSL2, MAPK14, SRSF3, C6orf89, MTCH1, PIM1, ZFAND3,
ZFAND3-DT, BTBD9, TDRG1, LINC00951, NFYA, OARD1, FRS3, TAF8, TRERF1, BICRAL, CNPY3, ENSG00000287825, GNMT, KLHDC3, MEA1, MRPL2, KLC4, ZNF318, ENSG00000287055, POLR1C, LRRC73, MAD2L1BP, GTPBP2, RSPH9, HSP90AB1,
SLC35B2, NFKBIE, CD2AP, ENSG00000270761, C6orf141, EFHC1, TRAM2, TRAM2-AS1, TMEM14A, GCLC, SACK1B, RAB23, LMBRD1, RNU6-411P, SLC17A5, CD109, CD109-AS1, CDC50A, TMEM30A-DT, IRAK1BP1, UBE3D, NT5E, SNX14, RNGTT, ENSG00000289931,
MANEA, MANEA-DT, GPR63, MMS22L, MIR2113HG, POU3F2, HACE1, ENSG00000271099, SEC63, ENSG00000272476, ENSG00000287044, FOXO3, CEP57L1, MICAL1, AMD1, FYN, FYN-DT, ENSG00000228624, DSE, KPNA5, DCBLD1, GOPC, CEP85L, HEY2-AS1, HEY2,
NCOA7, CENPW, SAMD3, TMEM200A, ENSG00000289262, ENPP1, CCN2, RPS12, SLC18B1, SNORD101, TBPL1, LOC128092253, SGK1, BCLAF1, LOC124901408, MAP7-AS1, MAP3K5, PEX7, LOC124900217, CCDC28A, CCDC28A-AS1, ECT2L, LOC102723690, PEX3, ADAT2,
RNA5SP221, STX11, SAMD5, UST, KATNA1, NUP43, RAET1E, RAET1E-AS1, RAET1L, ULBP3, PPP1R14C, FBXO5, AL080276.2, SCAF8, ZDHHC14, EZR-AS1, LINC02901, WTAP, MRPL18, TCP1, LOC102724087, QKI, ENSG00000270419, MPC1, ENSG00000261420,
MIR3939, AFDN, LINC01558, ENSG00000237987, ENSG00000223485, WDR27, C6orf120, ENSG00000285733, FAM120B, PDCD2, PDGFA-DT, SUN1, CHLSN, ZFAND2A, ZFAND2A-DT, SNX8, TTYH3, AC072054.1, AC092428.1, AP5Z1, ENSG00000287541, RBAKDN, FBXL18, EIF2AK1, USP42,
DAGLB, KDELR2, INTS15, LOC124901582, MIOS, ENSG00000272894, ICA1, ETV1, CRPPA, AHR, LOC101927609, ENSG00000283321, HYCC1, KLHL7, ENSG00000230658, MALSU1, IGF2BP3, TRA2A, OSBPL3, SPMIP4, SNX10, ENSG00000277966, ENSG00000278592, HIBADH, JAZF1,
PRR15, FKBP14, ZNRF2, RP9P, RP9, ENSG00000228015, EEPD1, STARD3NL, CDK13, ENSG00000259826, GLI3, STK17A, URGCP, UBE2D4, DBNL, ENSG00000288746, AC017116.1, POLM, POLD2, TMED4, AC004938.2, OGDH, MYO1G, SNHG15, NACAD,
FIGNL1, ENSG00000290114, GRB10, VOPP1, PSPH, AC073210.3, ENSG00000289108, LOC100996437, ENSG00000289177, GTF2IRD1P1, AUTS2, FZD9, TBL2, VPS37D, ABHD11, METTL27, RFC2, AC211433.2, RHBDD2, POR, MIR4651, HSPB1, ENSG00000289059, YWHAG, PTPN12,
PHTF2, TMEM60, MAGI2-AS3, GNAI1, SEMA3C, RUNDC3B, CLDN12, ENSG00000273299, FZD1, AKAP9, CYP51A1, CYP51A1-AS1, ANKIB1, KRIT1, ENSG00000285953, ENSG00000289027, TMBIM7P, CALCR, PON2, ENSG00000231170, DYNC1I1, DLX5, ASNS, ARPC1B, PDAP1,
BUD31, ATP5MF, ATP5MF-PTCD1, ZNF394, ZKSCAN5, ZSCAN21, NYAP1, AC092849.3, MOSPD3, GNB2, GIGYF1, POP7, MUC12-AS1, SERPINE1, MOGAT3, ZNHIT1, ENSG00000232445, FBXL13, ARMC10, NAMPT, NAMPT-AS1, DUS4L, COG5, DUS4L-BCAP29, PNPLA8,
SMIM30, ENSG00000289630, MET, ENSG00000004866, CPED1, RNA5SP241, FAM3C, NDUFA5, WASL, WASL-DT, GPR37, ARF5, HILPDA, HILPDA-AS1, ENSG00000273184, CALU, TNPO3, TPI1P2, TSPAN33, LINC00513, MKLN1, MKLN1-AS, CALD1, NUP205, CREB3L2-AS1,
TRIM24, KDM7A, KDM7A-DT, ADCK2, NDUFB2, MRPS33, TMEM139, EPHA1, PDIA4, RN7SL521P, ZNF282, ZNF783, LOC728743, AC010973.1, LOC128092247, ABCF2, ABCF2-H2BK1, RHEB, ENSG00000214106, HTR5A, LMBR1, UBE3C, NCAPG2, DYNC2I1, AC004863.1,
ERI1, PPP1R3B, XKR6, CTSB, LONRF1, DLC1, TUSC3, MTMR7, MTUS1, ASAH1, ENSG00000245281, SH2D4A, LOC105379311, HR, HRURF, REEP4, MIR320A, PPP3CC, CCAR2, RHOBTB2, TNFRSF10B, TNFRSF10B-AS1, LOXL2, SLC25A37, KCTD9,
CDCA2, BNIP3L, SDAD1P1, PTK2B, EPHX2, ELP3, LOC105379350, LINC02209, PPP2CB, MAK16, PLPBP, DDHD2, AC084024.4, LINC03042, TACC1, PLEKHA2, ADAM9, TM2D2, GOLGA7, GINS4, AP3M2, AC103724.3, IKBKB, IKBKB-DT, VDAC3,
SLC20A2, SMIM19, RNF170, HOOK3, MIR4469, HGSNAT, PCMTD1, ENSG00000228801, LYPLA1, GGH, MYBL1, VCPIP1, C8orf44-SGK3, ENSG00000245910, RDH10-AS1, GDAP1, AC103952.1, ZC2HC1A, ENSG00000286675, STMN2, MRPS28, MIR5708, ZBTB10, E2F5, ENSG00000260493,
RBIS, DECR1, TMEM64, PIP4P2, OTUD6B, OTUD6B-AS1, TRIQK, DPY19L4, PLEKHF2, MATN2, NIPAL2, STK3, RNF19A, ANKRD46, PABPC1, ENSG00000253355, ZNF706, RRM2B, ENSG00000246263, KLF10, LOC101927245, SLC25A32, DCAF13, ENSG00000253477, EIF3E,
TMEM74, NUDCD1, ENY2, ENSG00000248050, EIF3H, MAL2, CCN3, TAF2, AP005717.2, DERL1, TBC1D31, TMEM65, SQLE, SQLE-DT, PRNCR1, MYC, CYRIB, ENSG00000253720, LOC124900268, AC083843.2, ENSG00000289405, TRAPPC9, CHRAC1, DENND3-AS1, DENND3,
PTP4A3, THEM6, LNCOC1, AC108002.1, GLI4, ZNF696, ENSG00000272172, EPPK1, AC109322.2, PARP10, GRINA, ADCK5, CPSF1, AC233992.3, KIFC2, TMEM276, C8orf82, ZNF34, ZNF7, ZNF250, KANK1, KANK1-AS1, RFX3, ENSG00000232104, ENSG00000288963,
CDC37L1, CDC37L1-DT, JAK2, PLGRKT, RIC1, INCR1, MPDZ, NFIB, FREM1, ENSG00000215237, ENSG00000291185, CCDC171, BNC2, SH3GL2, SAXO1, RRAGA, HAUS6, PLIN2, CDKN2B, ENSG00000277653, C9orf72, ACO1, DNAJA1, APTX, SMU1,
CHMP5, BAG1, NFX1, NOL6, ENSG00000231991, DNAI1, FAM219A, IL11RA, CCL27, TESK1, ENSG00000288586, AL512604.3, EBLN3P, ZCCHC7, LOC105376034, ZBTB5, POLR1E, FRMPD1, DCAF10, PTAR1, SMC5, ENSG00000268364, ENSG00000289159, LINC01504, ZFAND5,
ENSG00000288865, ANXA1, TRPM6, GCNT1, UBQLN1, UBQLN1-AS1, QNG1, SLC28A3, AL161447.2, CDK20, ENSG00000287750, SECISBP2, SEMA4D, LINC01508, SYK, AUH, SPTLC1, SUSD3, CARD19, PTCH1, PRXL2C, ENSG00000289356, TSTD2, NCBP1, TRIM14,
TBC1D2, SEC61B, ALG2, ERP44, INVS, TEX10, TMEFF1, FSD1L, ENSG00000279609, KLF4, ENSG00000289987, ELP1, ABITRAM, PALM2AKAP2, LPAR1, INIP, SLC31A2, WDR31, BSPRY, ALAD, RGS3, KIF12, ATP6V1G1, AL157829.1, CDK5RAP2,
MEGF9, FBXW2, B3GALT9, PHF19, C5, CNTRL, RAB14, AL513122.2, STOM, LOC102723324, ZBTB26, PSMB7, ANGPTL2, NIBAN2, STXBP1, FPGS, PTGES2, PTGES2-DT, BBLN, GOLGA2, SWI5, TRUB2, COQ4, TMSB4XP4, URM1,
CERCAM, DYNC2I2, TBC1D13, AL353803.4, PRRX2, ABL1, PRRC2B, SETX, SURF6, SURF1, SURF2, BRD3OS, BRD3, RNU6ATAC, PPP1R26, LINC02846, GPSM1, PMPCA, ENTR1, SEC16A, NOTCH1, NALT1, MIR4674, AGPAT2, TMEM141,
ENSG00000272896, PHPT1, ENSG00000288873, PTGDS, ENSG00000284341, ENSG00000148362, CLIC3, TPRN, RNF229, TUBB4B, TOR4A, TBL1X, MSL3, GEMIN8, CA5B, PHKA2, ENSG00000286724, PDHA1, SH3KBP1, EIF1AX, KLHL34, SMS, SAT1, SAT1-DT, LOC127933115,
CXorf58, APOO, EIF2S3, TAB3, TMEM47, DYNLT3, RPGR, ENSG00000238123, MED14, ENSG00000234636, KDM6A, RP2, CDK16, TIMP1, UXT, UXT-AS1, TBC1D25, WDR13, HDAC6, PLP2, PRICKLE3, HSD17B10, MAGED2, RRAGB, AMER1,
AL356317.2, AL034397.2, EDA2R, OGT, RLIM, PGK1, APOOL, ARMCX6, MORF4L2, ENSG00000231154, TBC1D8B, ENSG00000289923, MID2, NXT2, ACSL4, ENSG00000289365, AMOT, ENSG00000289287, PLS3, UTP14A, MBNL3, RTL8C, RTL8A, ENSG00000291054, EOLA1-DT,
L1CAM, EMD, RPL10, DNASE1L1, FAM3A, SNORA56, PRKY, ENSG00000289826, UTY, MTCO3P12, MTATP8P1, MTATP6P1, AL645608.2, KLHL17, PLEKHN1, HES4, ENSG00000217801, AL645608.8, LINC01342, TNFRSF18, AL162741.1, UBE2J2, ACAP3, PUSL1, AL139287.1,
INTS11, CPTP, TAS1R3, MIR6808, MXRA8, MRPL20-AS1, ENSG00000225905, ANKRD65, TMEM278, VWA1, ATAD3B, CDK11B, FO704657.1, GNB1-DT, LOC124903824, MORN1, RER1, PANK4, MMEL1, MMEL1-AS1, PRDM16-DT, ARHGEF16, MEGF6, TP73, GFOD3P,
SMIM1, RN7SL574P, NPHP4, ICMT, ICMT-DT, ZBTB48, ENSG00000237436, ENSG00000237728, ENSG00000225126, ENSG00000232912, RPL9P11, PIK3CD-AS2, CLSTN1, PGD, CENPS, CENPS-CORT, AL139424.1, AL354956.1, ENSG00000272078, TARDBP, ANGPTL7, UBIAD1, ENSG00000238199, FBXO6, AGTRAP,
MIIP, DHRS3, PRDM2, TMEM51, TMEM51-AS1, ENSG00000235084, ENSG00000237301, ENSG00000224459, AL355994.3, HSPB7, CLCNKB, EPHA2, ENSG00000227959, ENSG00000237276, CPLANE2, FBXO42, SPATA21, CROCCP3, ENSG00000186301, CROCCP2, BX284668.6, ENSG00000290122, MFAP2, AL049569.1, LINC02783,
PADI6, IGSF21, ENSG00000280222, PAX7, IFFO2, AL137127.1, EMC1-AS1, MRTO4, EMC1, AKR7A3, ENSG00000240490, MICOS10-DT, ENSG00000270136, RNF186, RN7SL304P, UBXN10, LOC124903871, MUL1, DDOST, ENSG00000235432, KIF17, SH2D5, AL663074.1, ECE1-AS1, RAP1GAP,
ENSG00000283234, ENSG00000271428, WNT4, EPHB2, KDM1A, TEX46, ENSG00000289014, FUCA1, SRSF10, MYOM3, GRHL3, SRRM1, AL445471.2, MIR4425, TMEM50A, RHCE, MACO1, MTFR1L, AL020996.1, AL020996.3, AUNIP, AL033528.2, PAQR7, ZNF593, C1orf232,
CEP85, SH3BGRL3, HMGN2, ARID1A, ENSG00000290006, SLC9A1, WDTC1, ENSG00000224311, SYTL1, MAP3K6, GPR3, LOC105376892, FGR, IFI6, STX12, AL020997.2, PPP1R8, ENSG00000286433, RPA2, SESN2, SNORA73B, RAB42, TAF12, AL360012.1, RNU11,
EPB41, AC092265.1, AL137857.1, MIR4420, NKAIN1, SERINC2, TINAGL1, ENSG00000229167, COL16A1, SPOCD1, MIR5585, IQCC, ENSG00000224066, ENSG00000290045, FAM167B, LCK, TSSK3, FAM229A, RBBP4, TSLIG1, HPCA, RNF19B, AK2, AZIN2, PHC2,
ENSG00000233246, ZSCAN20, HSPD1P14, CSMD2, C1orf94, SMIM12, NCDN, KIAA0319L, TFAP2E, PSMB2, C1orf216, AGO3, AL139286.2, LOC100128093, MAP7D1, OSCP1, MRPS15, AL353604.1, MIR6732, MEAF6, CDCA8, EPHA10, YRDC, C1orf122, INPP5B,
Metazoa_SRP, FHL3, UTP11, POU3F1, MIR3659HG, MIR3659, AL354702.2, MYCBP, RHBDL2, NDUFS5, MACF1, AL442071.1, PPIEL, HPCAL4, BMP8B, LOC101929536, LOC130932201, RLF, SMAP2, ZFP69B, ZFP69B-DT, EXO5, ENSG00000238287, ZNF684, RIMS3,
NFYC, ENSG00000272145, KCNQ4, CITED4, AC119677.1, CTPS1, SCMH1, SCMH1-DT, AC093151.8, EDN2, LOC100418723, FOXJ3, PPIH, YBX1, CLDN19, P3H1, C1orf50, ENSG00000283580, ZNF691-DT, AC099795.1, CFAP144, C1orf210, AL139289.3, CDC20, CDC20-DT,
HYI, HYI-AS1, ST3GAL3, ARTN, IPO13, ENSG00000288573, DPH2, B4GALT2, ERI3, RNF220, RNU5D-1, SNORD46, SNORD38A, SNORD38B, DYNLT4, RNU5E-6P, PTCH2, ENSG00000226499, EIF2B3, TOE1, MUTYH, MKNK1-AS1, CYP4B1, PDZK1IP1, STIL,
CMPK1, ENSG00000271355, SPATA6, AL391844.1, ELAVL4, LOC105378710, LINC02808, RNF11, EPS15-AS1, TXNDC12-AS1, TXNDC12, BTF3L4, ORC1, PRPF38A, ZYG11B, ZYG11A, AC099677.4, ECHDC2, AL445183.1, YIPF1, IFT25, LRRC42, MROH7, MROH7-TTC4, CIMAP2,
PCSK9, AL603840.1, PRKAA2, C8B, ENSG00000223416, TACSTD2, MYSM1, JUN, ENSG00000290013, LINC02777, AL592431.1, FGGY, HSD52, NFIA-AS2, AC099791.3, TM2D1, ALG6, CACHD1, JAK1, LINC01359, AL357078.2, AK4, ENSG00000290094, GNG12, LRRC7,
LRRIQ3, FPGT, FPGT-TNNI3K, ACADM, ENSG00000230863, ZZZ3, ENSG00000288822, ADGRL2, ENSG00000233008, ENSG00000249237, RPF1, SPATA1, GNG5, ENSG00000289881, LPAR3, MCOLN2, SYDE2, C1orf52, AC092807.3, CLCA2, HS2ST1, SELENOF, GTF2B, GBP3, AL596214.1,
LRRC8C, LRRC8C-DT, ENSG00000271949, AL161797.1, ENSG00000287372, ZNF644, HFM1, BTBD8, RPAP2, GLMN, RPL36AP11, ENSG00000229567, DNTTIP2, ABCD3, AC118469.2, CNN3, ENSG00000235501, ENSG00000228504, AL683887.1, FRRS1, AGL, TRMT13, SASS6, DBT, ENSG00000230287,
RTCA, ENSG00000224616, CDC14A, SLC30A7, DPH5, DPH5-DT, COL11A1, NTNG1, ENSG00000289612, ELAPOR1, CFAP276, SORT1, PSMA5, ATXN7L2, CYB561D1, AMPD2, GNAT2, GSTM2, GSTM3, AHCYL1, AL160006.1, KCNA3, CHIA, CIMAP3, RAP1A,
INKA2, INKA2-AS1, KCND3-IT1, ST7L, CAPZA1, LINC01356, ENSG00000224167, LRIG2, LRIG2-DT, RSBN1, AL137856.1, HIPK1, HIPK1-AS1, OLFML3, BCAS2, SIKE1, LOC112268234, ENSG00000232185, VANGL1, AL365318.1, AL390066.1, CD58, LINC02868, WDR3, GDAP2,
RNA5SP56, LOC105378933, AL139420.2, ENSG00000187481, HSD3B1, ZNF697, RNVU1-19, AC253572.2, RNVU1-23, RNVU1-15, RNVU1-14, AC245014.3, PDZK1, POLR3C, RNF115, NUDT17, PIAS3, LIX1L, POLR3GL, ANKRD34A, ENSG00000289419, AC241644.3, RNVU1-22, RNVU1-1, RNVU1-2,
MIR6077, BOLA1, H2AC21, SF3B4, VPS45, ENSG00000285184, PLEKHO1, ANP32E, RNU2-17P, MRPS21, TARS2, MIR6878, FALEC, CERS2, AL590133.1, SEMA6C, ENSG00000289288, PIP5K1A, RFX5, RFX5-AS1, PSMB4, POGZ, AL391335.1, MRPL9, OAZ3,
AL589765.2, AL589765.6, ENSG00000234614, CCDST, FLG2, CRCT1, LCE3D, LCE3A, LCE6A, ENSG00000289062, SPRR1B, SPRR2D, PGLYRP3, PGLYRP4, S100A9, S100A8, ENSG00000238279, S100A5, S100A3, SNAPIN, RAB13, ENSG00000285641, UBAP2L, LTAP1, ATP8B2,
RNU7-57P, PMVK, AL451085.1, PBXIP1, PYGO2, ENSG00000271380, MIR4258, LENEP, EFNA4, EFNA4-EFNA3, THBS3-AS1, THBS3, HCN3, ENSG00000223503, KHDC4, RXFP4, MIR6738, ARHGEF2-AS2, SSR2, LOC105371729, SLC25A44, TMEM79, TSACC, CCT3, RHBG,
AL365181.1, IQGAP3, HAPLN2, NES, AL590666.3, METTL25B, ISG20L2, PRCC, NTRK1, LOC107985211, ENSG00000284592, CD1D, ENSG00000227295, CADM3, ACKR1, DUSP23, AL590560.2, PIGM, IGSF8, ENSG00000258465, PEX19, COPA, NCSTN, VANGL2, ARHGAP30,
NECTIN4, KLHDC9, UFC1, ADAMTS4, TOMM40L, NR1I3, SDHC, ENSG00000289106, AL831711.1, HSPA6, FCRLB, ATF6, ATF6-DT, OLFML2B, AL590408.1, C1orf226, UHMK1, UQCRBP2, PBX1, AL356441.1, ALDH9A1, AL358115.1, ENSG00000203307, LOC112268276, AL596087.3,
FAM78B, POGK, POU2F1, CD247, AL359962.3, CREG1, TIPRL, ENSG00000285622, LOC101928596, CCDC181, SCYL3, FMO1, PRDX6, ENSG00000270084, CACYBP, LOC105371622, KIAA0040, PAPPA2, ENSG00000224968, AL137796.1, RALGPS2, ENSG00000273062, FAM20B, AXDND1, TOR1AIP2,
TOR1AIP1, AL353708.3, AL390718.1, STX6, ENSG00000288574, AL355482.2, ENSG00000228918, LINC00272, DHX9, ENSG00000287808, NMNAT2, NCF2, C1orf21, C1orf21-DT, EDEM3, NIBAN1, RNF2, GS1-204I12.4, PTGS2, ENSG00000273129, GLRX2, RPL24P5, C1orf53, LHX9, NEK7
